BAG5 (Homo sapiens): relations recorded in curated interaction databases

BAG5 interacts with ABHD15 (IntAct/BioGRID) [PMID 28514442, 33961781]; ABL2 (IntAct/BioGRID) [PMID 26186194, 28514442, 33961781]; ACACB (BioGRID) [PMID 33961781]; ADAD2 (BioGRID) [PMID 33961781]; ADCK2 (IntAct/BioGRID) [PMID 32707033]; AGO3 (IntAct/BioGRID) [PMID 26496610]; AHCY (IntAct) [PMID 28877994]; AHNAK (BioGRID) [PMID 32850835]; AHR (BioGRID) [PMID 32850835]; AKAP1 (BioGRID) [PMID 32877691]; ALDH3B1 (BioGRID) [PMID 26186194]; AMBRA1 (BioGRID) [PMID 25499913, 30166453]; ANKHD1 (BioGRID) [PMID 32850835]; ANKRD28 (BioGRID) [PMID 32850835]; AP5Z1 (BioGRID) [PMID 33961781]; APOA1 (IntAct) [PMID 33845483]; ARF3 (BioGRID) [PMID 32850835]; ARG2 (IntAct/BioGRID) [PMID 30833792]; ARHGEF10 (BioGRID) [PMID 33961781]; ARHGEF10L (BioGRID) [PMID 33961781]; ARHGEF2 (BioGRID) [PMID 32850835]; ATP5F1B (BioGRID) [PMID 32850835]; ATXN3 (BioGRID) [PMID 30455355]; AURKB (BioGRID) [PMID 31586073]; BAG2 (BioGRID) [PMID 32850835].
BAG5 interacts with BAG3 (BioGRID) [PMID 32850835]; BANP (IntAct/BioGRID) [PMID 25416956]; BAP1 (BioGRID) [PMID 35446349]; BCAS3 (BioGRID) [PMID 34240781]; BCAS4 (BioGRID) [PMID 34240781]; BLTP2 (BioGRID) [PMID 33961781]; BUB3 (BioGRID) [PMID 32850835]; C9orf78 (BioGRID) [PMID 35831314]; CALM1 (BioGRID) [PMID 32850835]; CALM2 (BioGRID) [PMID 32850835]; CALM3 (BioGRID) [PMID 32850835]; CAMK2D (BioGRID) [PMID 32850835]; CAPZA1 (BioGRID) [PMID 32850835]; CAPZB (BioGRID) [PMID 32850835]; CCNF (BioGRID) [PMID 36114006]; CCT2 (BioGRID) [PMID 32850835]; CCT3 (BioGRID) [PMID 32850835]; CCT5 (BioGRID) [PMID 32850835]; CCT8 (BioGRID) [PMID 32850835]; CD44 (BioGRID) [PMID 32850835]; CDC5L (BioGRID) [PMID 32850835]; CDCA7L (IntAct/BioGRID) [PMID 32296183]; CDK20 (BioGRID) [PMID 33961781]; CERCAM (BioGRID) [PMID 33961781]; CFTR (IntAct) [PMID 26618866, 36012204].
BAG5 interacts with CHIA (BioGRID) [PMID 33961781]; CIAO2B (BioGRID) [PMID 23891004]; CIRBP (IntAct/BioGRID) [PMID 21988832]; CKAP4 (BioGRID) [PMID 32850835]; CLTC (BioGRID) [PMID 32850835]; CNOT1 (BioGRID) [PMID 32850835]; COL8A1 (BioGRID) [PMID 32850835]; COPA (BioGRID) [PMID 32850835]; COPB1 (BioGRID) [PMID 32850835]; CREBBP (BioGRID) [PMID 32238831]; CRYBG3 (BioGRID) [PMID 32850835]; CTSB (BioGRID) [PMID 34709727]; CTSS (BioGRID) [PMID 34709727]; CTTN (IntAct) [PMID 28877994]; CUL3 (IntAct/BioGRID) [PMID 21145461, 35563538]; CYP2W1 (BioGRID) [PMID 33961781]; DARS1 (BioGRID) [PMID 32850835]; DCAF4L1 (BioGRID) [PMID 33961781]; DDX3X (BioGRID) [PMID 32850835]; DDX60 (IntAct/BioGRID) [PMID 30833792]; DES (IntAct/BioGRID) [PMID 32296183]; DHRS13 (BioGRID) [PMID 33961781]; DHX15 (BioGRID) [PMID 32850835]; DLG5 (IntAct/BioGRID) [PMID 25036637]; DNAJA1 (BioGRID) [PMID 33957083].
BAG5 interacts with DNAJA2 (BioGRID) [PMID 32850835, 33957083]; DNAJA4 (BioGRID) [PMID 33957083]; DNAJB1 (BioGRID) [PMID 32850835, 33957083, 35271311]; DNAJB11 (BioGRID) [PMID 33957083]; DNAJB12 (BioGRID) [PMID 33957083]; DNAJB14 (BioGRID) [PMID 33957083]; DNAJB2 (BioGRID) [PMID 33957083]; DNAJB3 (BioGRID) [PMID 33957083]; DNAJB4 (BioGRID) [PMID 32850835, 33957083, 33961781]; DNAJB5 (BioGRID) [PMID 33957083]; DNAJB6 (BioGRID) [PMID 32850835, 33957083]; DNAJB7 (BioGRID) [PMID 33957083]; DNAJB8 (BioGRID) [PMID 33957083]; DNAJC11 (BioGRID) [PMID 33957083]; DNAJC12 (BioGRID) [PMID 33957083]; DNAJC13 (BioGRID) [PMID 26186194, 32850835, 33961781]; DNAJC16 (BioGRID) [PMID 33957083]; DNAJC18 (BioGRID) [PMID 33957083]; DNAJC5 (BioGRID) [PMID 33957083]; DNAJC5B (BioGRID) [PMID 33957083]; DNAJC7 (BioGRID) [PMID 32850835, 33957083, 35271311]; DOCK7 (BioGRID) [PMID 32850835]; DPYSL2 (BioGRID) [PMID 32850835]; DPYSL3 (BioGRID) [PMID 32850835]; DUSP16 (IntAct/BioGRID) [PMID 28330616].
BAG5 interacts with EDC4 (BioGRID) [PMID 32850835]; EEF1G (BioGRID) [PMID 32850835]; EEF2 (BioGRID) [PMID 32850835]; EFEMP1 (IntAct/BioGRID) [PMID 32296183]; EFTUD2 (BioGRID) [PMID 32850835]; EGFR (BioGRID) [PMID 25754235, 28065597]; EIF2A (BioGRID) [PMID 33961781]; ELAC2 (BioGRID) [PMID 33961781]; ELP4 (BioGRID) [PMID 33961781]; EPHA10 (IntAct/BioGRID) [PMID 35384245]; EPRS1 (BioGRID) [PMID 32850835]; F12 (BioGRID) [PMID 33961781]; FAF1 (BioGRID) [PMID 28443643]; FAM118B (IntAct/BioGRID) [PMID 25416956]; FBXL16 (BioGRID) [PMID 33961781]; FBXO25 (BioGRID) [PMID 20473970]; FBXW11 (BioGRID) [PMID 25515538]; FGFR3 (IntAct/BioGRID) [PMID 35384245]; FHL2 (BioGRID) [PMID 32850835]; FOXK1 (BioGRID) [PMID 32850835]; FRMD5 (IntAct/BioGRID) [PMID 24366813]; FSCN1 (BioGRID) [PMID 32850835]; GAK (IntAct/BioGRID) [PMID 24510904]; GARS1 (BioGRID) [PMID 32850835]; GART (BioGRID) [PMID 32850835].
BAG5 interacts with GBA2 (IntAct/BioGRID) [PMID 26496610]; GDPD5 (BioGRID) [PMID 33961781]; GFPT1 (BioGRID) [PMID 32850835]; GMPS (BioGRID) [PMID 32850835]; GOLGA6A (IntAct/BioGRID) [PMID 32296183]; GPAT2 (BioGRID) [PMID 33961781]; GRK6 (IntAct/BioGRID) [PMID 32707033]; GSTM3 (BioGRID) [PMID 32850835]; HAX1 (BioGRID) [PMID 32877691]; HDAC2 (BioGRID) [PMID 32850835]; HDLBP (BioGRID) [PMID 32850835]; HERC2P9 (BioGRID) [PMID 33961781]; HIRA (BioGRID) [PMID 27217568]; HJURP (BioGRID) [PMID 32850835]; HLA-A (BioGRID) [PMID 32850835]; HNRNPH1 (BioGRID) [PMID 32850835]; HNRNPM (BioGRID) [PMID 32850835]; HNRNPU (BioGRID) [PMID 32850835]; HOXB1 (BioGRID) [PMID 33961781]; HPSE (IntAct/BioGRID) [PMID 30833792]; HSCB (IntAct/BioGRID) [PMID 28380382]; HSF1 (BioGRID) [PMID 36339263]; HSF2 (IntAct) [PMID 25036637]; HSPA1A (IntAct/DIP/BioGRID) [PMID 20223214, 24510904, 32850835, 33957083]; HSPA1B (IntAct/DIP/BioGRID) [PMID 20223214, 24510904, 32850835, 33957083].
BAG5 interacts with HSPA1L (BioGRID) [PMID 33957083]; HSPA2 (BioGRID) [PMID 32850835, 33957083, 33961781]; HSPA4 (BIND/BioGRID) [PMID 15603737, 21358815, 32850835]; HSPA6 (BioGRID) [PMID 33957083]; HSPA7 (BioGRID) [PMID 32850835, 33957083]; HSPA8 (IntAct/BioGRID) [PMID 24510904, 27684187, 29568061, 32850835, 33961781]; HSPBP1 (BioGRID) [PMID 32850835]; HSPH1 (BioGRID) [PMID 32850835]; IDH3B (BioGRID) [PMID 32850835]; IFI44L (IntAct/BioGRID) [PMID 30833792]; IFITM3 (IntAct/BioGRID) [PMID 30833792, 34709727]; IFT122 (BioGRID) [PMID 33961781]; IMMT (BioGRID) [PMID 32850835]; INF2 (BioGRID) [PMID 33961781]; IQCF2 (BioGRID) [PMID 33961781]; IRAK1 (IntAct/BioGRID) [PMID 32707033]; IRF7 (BioGRID) [PMID 35792897]; ISG15 (BioGRID) [PMID 32850835]; ISOC2 (BioGRID) [PMID 32850835]; KASH5 (IntAct/BioGRID) [PMID 25416956, 32296183]; KCNC4 (IntAct/BioGRID) [PMID 28514442, 33961781]; KHSRP (BioGRID) [PMID 32850835]; KLHL10 (IntAct/BioGRID) [PMID 28514442, 33961781]; KPNB1 (BioGRID) [PMID 32850835]; KRTAP5-4 (IntAct/BioGRID) [PMID 32296183].
BAG5 interacts with KYNU (BioGRID) [PMID 32850835]; LATS2 (IntAct/BioGRID) [PMID 24255178, 32707033]; LCE2C (IntAct) [PMID 32296183]; LCMT2 (BioGRID) [PMID 33961781]; LLGL1 (IntAct) [PMID 24366813]; LLGL2 (BioGRID) [PMID 24366813]; LOXL4 (BioGRID) [PMID 33961781]; LRRC59 (BioGRID) [PMID 32850835]; LRRC8E (BioGRID) [PMID 33961781]; LRRK1 (IntAct/BioGRID) [PMID 24510904, 24947832, 29513927]; LRRK2 (IntAct/BioGRID) [PMID 19001729, 24510904, 24947832]; LUZP1 (BioGRID) [PMID 32850835]; MAD1L1 (IntAct/BioGRID) [PMID 22863883, 25036637, 25416956, 26186194, 28514442, 32296183 and 1 more]; MAD2L1 (IntAct/BioGRID) [PMID 25036637]; MAGEC1 (BioGRID) [PMID 32850835]; MAP1A (BioGRID) [PMID 32850835]; MAP1B (BioGRID) [PMID 32850835]; MAP2K2 (BioGRID) [PMID 33961781]; MAP3K1 (IntAct) [PMID 14743216]; MAP3K3 (IntAct) [PMID 14743216]; MAP4 (BioGRID) [PMID 32850835]; MAX (BIND) [PMID 12808131]; MCM3 (BioGRID) [PMID 32850835]; METTL3 (IntAct/BioGRID) [PMID 29507755]; MLF1 (BioGRID) [PMID 33961781].
BAG5 interacts with MLF2 (IntAct/BioGRID) [PMID 25036637, 32850835]; MLST8 (BioGRID) [PMID 33961781]; MMS19 (BioGRID) [PMID 22678362]; MTCH2 (BioGRID) [PMID 32877691]; MYO1C (BioGRID) [PMID 32850835]; NAPA (IntAct) [PMID 28877994]; NAPG (IntAct) [PMID 28877994]; NCL (BioGRID) [PMID 32850835]; NCOR2 (BioGRID) [PMID 32850835]; NDRG2 (BioGRID) [PMID 26186194, 33961781]; NMNAT2 (BioGRID) [PMID 33961781]; NOXO1 (BioGRID) [PMID 33961781]; NSUN2 (BioGRID) [PMID 35831314]; NSUN5P2 (BioGRID) [PMID 33961781]; NTRK1 (IntAct/BioGRID) [PMID 35384245]; OASL (IntAct/BioGRID) [PMID 30833792]; OTUD4 (IntAct/BioGRID) [PMID 19615732]; P2RX6 (IntAct/BioGRID) [PMID 26186194, 28514442, 33961781]; P2RY6 (IntAct/BioGRID) [PMID 30833792]; PABPC1 (BioGRID) [PMID 32850835]; PCBP2 (BioGRID) [PMID 32850835]; PCBP4 (BioGRID) [PMID 33961781]; PDLIM7 (BioGRID) [PMID 32850835]; PFKFB3 (IntAct/BioGRID) [PMID 30833792]; PFN2 (BioGRID) [PMID 32850835].
BAG5 interacts with PHGDH (IntAct) [PMID 28877994]; PINK1 (BioGRID) [PMID 24475098]; PLD2 (BioGRID) [PMID 35007762]; PLEC (BioGRID) [PMID 32850835]; PLEKHA7 (IntAct) [PMID 28877994]; PNMA6A (BioGRID) [PMID 33961781]; PNPLA5 (BioGRID) [PMID 33961781]; POLR2B (BioGRID) [PMID 32850835]; POLR2F (IntAct/BioGRID) [PMID 26496610]; POLR3E (IntAct/BioGRID) [PMID 28514442]; PPARG (BioGRID) [PMID 30699358]; PPP2R1A (BioGRID) [PMID 32850835]; PRKAG3 (BioGRID) [PMID 33961781]; PRKN (BIND/BioGRID) [PMID 15603737, 35509820]; PRPF19 (BioGRID) [PMID 32850835]; PRPF8 (BioGRID) [PMID 28515276, 32850835]; PRRC2C (BioGRID) [PMID 32850835]; PSKH2 (IntAct/BioGRID) [PMID 32707033]; PSMD2 (IntAct/BioGRID) [PMID 25036637, 32850835]; PTBP1 (BioGRID) [PMID 32850835]; PTPN18 (IntAct/BioGRID) [PMID 27880917, 33961781]; RAB29 (BioGRID) [PMID 24510904]; RAN (BioGRID) [PMID 32850835]; RARS1 (BioGRID) [PMID 32850835]; RBBP7 (BioGRID) [PMID 32850835].
BAG5 interacts with RCCD1 (BioGRID) [PMID 33961781]; REC8 (IntAct/BioGRID) [PMID 24981860]; RECQL4 (BioGRID) [PMID 29229926]; RIN3 (IntAct/BioGRID) [PMID 32552912]; RIPK4 (IntAct/BioGRID) [PMID 26972000]; RMND5A (BioGRID) [PMID 29911972]; RNF213 (BioGRID) [PMID 32850835]; RNF43 (BioGRID) [PMID 35676246]; RPL12 (BioGRID) [PMID 32850835]; RPL23 (BioGRID) [PMID 32850835]; RPL23A (BioGRID) [PMID 32850835]; RPL3 (BioGRID) [PMID 32850835]; RPL4 (BioGRID) [PMID 32850835]; RPL6 (BioGRID) [PMID 32850835]; RPL7 (BioGRID) [PMID 32850835]; RPL7A (BioGRID) [PMID 32850835]; RPLP2 (BioGRID) [PMID 32850835]; RPN1 (IntAct/BioGRID) [PMID 28877994, 32850835]; RPRD1B (IntAct) [PMID 28877994]; RPS10 (BioGRID) [PMID 32850835]; RPS15A (BioGRID) [PMID 32850835]; RPS17 (BioGRID) [PMID 32850835]; RPS2 (BioGRID) [PMID 32850835]; RPS3A (BioGRID) [PMID 32850835]; RPS4X (BioGRID) [PMID 32850835].
BAG5 interacts with RPS6KL1 (IntAct/BioGRID) [PMID 32707033]; RPSA (IntAct) [PMID 28877994]; RRBP1 (IntAct) [PMID 28877994]; RSPRY1 (IntAct) [PMID 28877994]; RUVBL2 (BioGRID) [PMID 32850835]; SAFB (IntAct) [PMID 28877994]; SAMM50 (BioGRID) [PMID 32877691]; SBF2 (IntAct/BioGRID) [PMID 27880917]; SCPEP1 (BioGRID) [PMID 35831314]; SDC4 (IntAct) [PMID 28877994]; SDHA (BioGRID) [PMID 32850835]; SDHB (BioGRID) [PMID 32850835]; SEC13 (IntAct) [PMID 28877994]; SEC16A (BioGRID) [PMID 32850835]; SEC23A (IntAct) [PMID 28877994]; SEC23B (IntAct) [PMID 28877994]; SEC24C (IntAct) [PMID 28877994]; SEH1L (IntAct) [PMID 28877994]; SEMA7A (IntAct) [PMID 28877994]; SEPHS1 (IntAct) [PMID 28877994]; SEPTIN2 (IntAct) [PMID 28877994]; SEPTIN7 (IntAct) [PMID 28877994]; SERPINH1 (IntAct) [PMID 28877994]; SET (IntAct) [PMID 28877994]; SETD1A (IntAct) [PMID 28877994].
BAG5 interacts with SF1 (IntAct/BioGRID) [PMID 28877994, 32850835]; SFPQ (IntAct) [PMID 28877994]; SGF29 (IntAct) [PMID 28877994]; SGTA (IntAct) [PMID 28877994]; SH3GL1 (IntAct) [PMID 28877994]; SH3KBP1 (IntAct) [PMID 28877994]; SHKBP1 (IntAct) [PMID 28877994]; SIPA1L3 (IntAct) [PMID 28877994]; SLBP (IntAct) [PMID 28877994]; SLC16A11 (IntAct) [PMID 28666119]; SLC25A13 (BioGRID) [PMID 32850835]; SLC25A3 (BioGRID) [PMID 32850835]; SLC3A2 (BioGRID) [PMID 32850835]; SLX4 (IntAct) [PMID 19596235]; SMN1 (IntAct) [PMID 28877994]; SMN2 (IntAct) [PMID 28877994]; SMTN (IntAct) [PMID 28877994]; SNCA (BioGRID) [PMID 21358815]; SNRNP200 (BioGRID) [PMID 32850835]; SNRNP70 (IntAct) [PMID 28877994]; SNW1 (IntAct/BioGRID) [PMID 28877994, 32850835]; SNX9 (IntAct) [PMID 28877994]; SOHLH1 (BioGRID) [PMID 33961781]; SORBS1 (IntAct) [PMID 28877994]; SORBS2 (IntAct) [PMID 28877994].
BAG5 interacts with SOX2 (IntAct/BioGRID) [PMID 23667531]; SPHK1 (BioGRID) [PMID 33961781]; SPINT1 (IntAct) [PMID 28877994]; SPTAN1 (IntAct) [PMID 28877994]; SPTBN1 (IntAct) [PMID 28877994]; SQSTM1 (IntAct/BioGRID) [PMID 28877994, 32850835]; SRC (IntAct) [PMID 28877994]; SRRM2 (IntAct) [PMID 28877994]; SRRT (IntAct) [PMID 28877994]; SSR1 (IntAct) [PMID 28877994]; STAT5B (BioGRID) [PMID 35831314]; STIM2 (BioGRID) [PMID 32850835]; STIP1 (BioGRID) [PMID 33239621]; STK32C (IntAct/BioGRID) [PMID 32707033]; STOML2 (IntAct) [PMID 28877994]; STON2 (IntAct) [PMID 28877994]; STRBP (BioGRID) [PMID 35831314]; STUB1 (BioGRID) [PMID 21358815, 32850835]; TACC3 (BioGRID) [PMID 32850835]; TAF1C (BioGRID) [PMID 33961781]; TAF2 (BioGRID) [PMID 33961781]; TAF6L (BioGRID) [PMID 33961781]; TANC1 (BioGRID) [PMID 32850835]; TBC1D32 (BioGRID) [PMID 32060556]; TBL1XR1 (BioGRID) [PMID 32850835].
BAG5 interacts with TCP1 (BioGRID) [PMID 32850835]; TEP1 (BioGRID) [PMID 33961781]; TFRC (BioGRID) [PMID 32850835, 34709727]; THAP1 (IntAct/BioGRID) [PMID 25416956, 31515488, 32296183]; TLE2 (BioGRID) [PMID 33961781]; TMPO (BioGRID) [PMID 32850835]; TNKS1BP1 (BioGRID) [PMID 32850835]; TNS3 (BioGRID) [PMID 32850835]; TOM1 (IntAct) [PMID 32296183]; TOMM70 (IntAct) [PMID 32353859, 32511329, 33060197]; TP53 (IntAct/BioGRID) [PMID 25144556, 27807478, 34591612, 35140242]; TPM1 (BioGRID) [PMID 32850835]; TPM4 (BioGRID) [PMID 32850835]; TRIM27 (IntAct/BioGRID) [PMID 25416956, 32296183]; TRIM67 (BioGRID) [PMID 36215168]; TSSK1B (IntAct/BioGRID) [PMID 32707033]; TUBA1A (IntAct/BioGRID) [PMID 27291054, 29568061]; TUBA1C (BioGRID) [PMID 32850835]; TUBB3 (IntAct) [PMID 27291054]; TUBB4B (BioGRID) [PMID 32850835]; TUBB6 (BioGRID) [PMID 32850835]; TUBG1 (IntAct/BioGRID) [PMID 29568061]; TUFM (BioGRID) [PMID 32850835]; TXNRD1 (BioGRID) [PMID 32850835]; UBE2L6 (BioGRID) [PMID 32850835].
BAG5 interacts with UCHL1 (BioGRID) [PMID 32850835]; UGDH (BioGRID) [PMID 32850835]; UIMC1 (IntAct/BioGRID) [PMID 19615732]; ULK4 (IntAct/BioGRID) [PMID 32707033]; USP11 (BioGRID) [PMID 33567341]; VAPA (BioGRID) [PMID 32850835]; VCP (BioGRID) [PMID 32850835]; VDAC1 (BioGRID) [PMID 32850835]; VPS13B (BioGRID) [PMID 33961781]; VPS13C (BioGRID) [PMID 33961781]; WARS1 (BioGRID) [PMID 32850835]; WDR37 (IntAct/BioGRID) [PMID 28514442, 33961781]; WDR5B (BioGRID) [PMID 33961781]; WDR62 (BioGRID) [PMID 32850835]; XRCC5 (BioGRID) [PMID 32850835]; YAP1 (BioGRID) [PMID 30472188]; YBX1 (BioGRID) [PMID 32850835]; YWHAZ (BioGRID) [PMID 32850835]; ZNF318 (BioGRID) [PMID 32850835].
BAG5 is in a complex with HSPA1A (CORUM) [PMID 15603737]; HSPA4 (CORUM) [PMID 15603737]; PRKN (CORUM) [PMID 15603737].